# alisphenoid bone hypoplasia

Organism: Mus musculus
Source: Mouse Genome Informatics, Mammalian Phenotype annotations of single-gene genotypes

decrease in the number of normal cells in normal arrangement in the alisphenoid bone, typically resulting in decreased size

Genes whose perturbation gives this phenotype (4):
- Prrx1 (paired related homeobox 1): Prrx1<tm1Tex>/Prrx1<tm1Tex> PMID:7758948
- Ptch1 (patched 1): Ptch1<dl>/Ptch1<dl> PMID:23897749; Ptch1<dl>/Ptch1<tm1Mps> PMID:23897749
- Ece1 (endothelin converting enzyme 1): Ece1<tm1Reh>/Ece1<tm1Reh> PMID:9449665
- Mn1 (Mn1 proto-oncogene, transcriptional regulator): Mn1<tm1Ecz>/Mn1<+> PMID:15870292

Identifier: MP:0004460
Synonyms: hypoplastic alisphenoid bone
Parent terms: is a small alisphenoid bone; is a facial bone hypoplasia
